LINEZOLID
Homo sapiens, DGIdb

Targets (9):
- IL6 (interleukin 6): NCI
- CYP3A4 (cytochrome P450 family 3 subfamily A member 4): DTC
- RPSA (ribosomal protein SA): inhibitor; ChEMBL
- CYP2D6 (cytochrome P450 family 2 subfamily D member 6 (gene/pseudogene)): DTC
- CYP1A2 (cytochrome P450 family 1 subfamily A member 2): DTC
- MRPL36 (mitochondrial ribosomal protein L36): inhibitor; ChEMBL
- MAOB (monoamine oxidase B): inhibitor; GuideToPharmacology
- CYP2C9 (cytochrome P450 family 2 subfamily C member 9): DTC
- MAOA (monoamine oxidase A): inhibitor; GuideToPharmacology
